Organism: Homo sapiens
Source: ChEA3 tissue library, colon
Content: genes co-expressed with the factor in samples of this tissue

Co-expressed genes (300):
RP11-295P9.13, RP4-777O23.3, STRIP1, RP11-495P10.10, RP11-106M3.2, RP11-574K11.31, RP11-266K4.1, RP11-23J9.7, AC009120.3, CAPN3, RP3-465N24.5, CPLX3, AC213203.1, KRT73, RPSAP41, ULK4P2, ANTXRLP1, PRSS51, NUP210P3, ENPP7P4, ERLEC1P1, HMGB1P35, RP11-403P17.5, RAB28P5, OR8T1P,
KIF28P, SMURF2P1, BMS1P7, ALX3, OR2A1, PFN1P6, RP11-403I13.9, ST3GAL1P1, TEX21P, CELF6, RP11-553K23.2, OR5BK1P, IFITM4P, SPDYE18, CTD-2313N18.7, GPR79P, RP11-50E11.2, CTXN2, RP4-614O4.11, DEFB109D, AC130709.1, AC144568.4, CDRT15, RP11-369J21.13, DEFB109B,
RP11-403I13.4, RP11-303G3.6, PPP1R2P1, FAM238A, RP11-885B4.2, RP11-690I21.3, CLDN34, RP11-84A14.6, AC010642.2, RP11-119D9.4, PFN1P3, RP1-172N19.1, AC131097.4, ENPP7P7, RP11-382B18.5, RP11-64D22.5, TRGV1, RP11-157L3.6, HMGN2P47, RP3-511B24.5, GIMD1, AC090958.5, RP11-481L19.3, XX-FW81066F1.2, CTC-295J13.3,
RPL13P6, GLUD1P6, RP11-15B24.3, AC004381.8, DEFB131A, ENPP7P3, AC010547.9, HMGN2P35, MED28P7, MOXD2P, PDZK1P1, AP002884.2, RP11-141C7.5, PGBD4P3, CTD-2207L17.1, HMGN2P38, SPINK7, RP13-210D15.4, AC016582.2, RP11-262H14.11, RP11-481L19.2, NBPF5P, BMS1P2, AC007228.8, VPS11,
ENPP7P2, PTP4A1P6, ADAM20P1, RP11-74M13.5, C5orf67, RFPL1, RP11-433C9.3, OR52H2P, SERTM2, AP005242.1, RP11-23J9.6, AC025263.3, ENPP7P1, DASS-23B5.1, RP11-1221G12.2, CR848007.2, RP11-55J15.2, UOX, RP11-204M4.2, RP13-210D15.9, GRIFIN, SULT1A3, RP11-343C2.9, RP11-113C12.4, RP13-33H18.1,
ZNF883, BMS1P3, SIGLEC22P, PARP4P3, MRPL35P3, PFN1P4, DEFB109A, SCAMP1, BP-2171C21.2, HCG22, FAM25A, RP5-937E21.8, KLRA1P, RAB40AL, HSFY2, FAM25BP, RP11-12A20.11, ANKRD18CP, CTC-250P20.2, CEACAM20, FAM25G, OR5AH1P, RP11-392E22.5, ZNF839P1, GJA9,
PCBP2, RP11-505K9.4, AC007283.4, AC073135.8, CICP6, KCNK4, RP11-894J14.5, TTC36, SERGEF, RP11-214K3.25, CD99P1, CYP4A26P, RP11-100G15.12, MRPS6P2, AC005779.2, RP11-508N22.9, ZCCHC18, BMS1P4, RP11-330M2.4, PTCHD3P1, CTD-2547E10.6, ACOT6, GABARAPL3, RP11-727A23.8, PZP2P,
RP11-402G3.5, AC114737.3, HCG27, RP11-404P21.9, RP11-453E17.3, AF011889.5, RP11-402G3.3, AC018804.6, GOLGA8M, TDH, RP11-98L12.2, ETDB, MGAM2, ZFP92, RP11-206L10.8, ABCB1, CTC-459F4.6, OR52V1P, RP13-512J5.1, PFN1P10, RBMY2EP, CCDC179, NPPA, RP11-343C2.7, AGAP5,
RP11-474N8.9, OR7E13P, ZNF705A, RPS21P4, PFN1P8, IDSP1, PPP1R2P2, RP11-192I24.1, NFATC3, CCL27, RP11-440I14.4, OR6E1P, CLEC20A, CSPG4P13, AC055876.1, UBE2Q2P11, RP11-586K12.13, ACR, RP11-551L14.8, CCDC192, HMGN2P27, PLGLA, CEP164P1, TRIM17, FBP2,
RP11-141C7.2, SEC16B, AC073464.7, SLC6A21P, RP11-248C1.3, FAM90A2P, SPTLC1P1, NIPA2P1, CYP4F29P, UHRF2P1, ZNF512, KRT89P, ZFP90, NUPR2, SNX18P26, OR14A2, AC007875.2, NKX6-2, PGA5, RP11-340E6.1, GS1-124K5.8, NKX2-2, ATE1OSP, ZNF550, CH17-478G19.2,
SAPCD1, PARGP1, TRIM26BP, AC023908.1, GPR61, RP11-100G15.10, RP11-353N4.5, YTHDF3, KCNIP2, TMED11P, HNRNPA1P62, RP11-69H7.2, CSPG4P11, BMS1P12, MT1CP, RP11-741G21.1, TAS2R12P, RP11-12A20.13, RP11-96C23.11, RP11-1223D19.1, RP5-875O13.6, UBE2L2, RP4-533D7.3, NUS1P2, RP11-1396O13.1,
RP11-231C14.6, BTNL10P, RP11-697N18.3, KRTAP5-2, AGAP9, U82670.9, TEX12, RPL23AP34, RP11-58C22.1, CALR4P, RP11-496H1.1, CSPG4P5, GLUD1P2, CSNK1A1P1, RPL7P42, RP11-458D21.5, OR2C3, FAM86HP, MIPEPP3, INCA1, RP11-6B6.3, RP11-346J10.2, FAM91A3P, BPIFB9P, SLC25A24P1

Transcription factor: ZNF337 (zinc finger protein 337)
